Set: RS11846
Species: Homo sapiens
Database: Harmonizome dataset BioGPS Cell Line Gene Expression Profiles
Set type: cell line
Association: gene-cell line associations by differential expression of gene across cell lines
Measurement: gene expression by microarray

High expression (1790):
SAMSN1, TBKBP1, LY9, FCRL2, MS4A1, DSC1, KCNN3, P2RY10, ENTPD1, CD53, NPBWR2, GPR18, ARHGAP25, IGKC, AKAP11, SF1, LCP1, CD86, LAT2, NXF3, ABHD18, MCM3AP-AS1, GPR183, MOGAT2, SCAF4,
BATF, PRL, CD300A, MEF2C, TEC, CCL4, CCDC69, UST, DDN, SYNPO2L, IPCEF1, ZNF667, DNASE1L3, KLHL36, CD48, FCGR2B, FCER2, CD79A, SSBP1, MIS18BP1, CCR7, BLNK, SP3P, PILRA, SELL,
ZSCAN32, TMPRSS3, APOBEC3G, OR51E2, GML, LAX1, ETV2, TLK1, EGOT, DKFZP586I1420, PCBP2, BCL2L11, PRMT2IP, UPF3A, ARHGEF7, PTPN6, ZMYM5, MYCBP2, ZC3H7A, RGS19, ANGEL1, SON, CCT8, PTEN, DTX2P1-UPK3BP1-PMS2P11,
RHOBTB2, YLPM1, OR2W1, DGLUCY, A4GNT, METAP2, OXA1L, MAP3K5, MCTP1, ABCA4, PMS2P2, AKAP9, NEK9, NAT10, CYP46A1, RFC3, CCDC57, PDCD4, PLCG2, BTF3P11, STAT6, SCAF11, UBE2N, DICER1, PMS2P3,
GATD3, SH2B2, SETX, CCNB1IP1, TSFM, ESPL1, LETMD1, MTNR1B, AP5M1, PIAS1, ZMYM2, RACK1, ARL5A, CSNK1G1, PAPOLG, IPO5, METTL8, NANOG, IRAK4, GPR32, C14orf93, EIF5, PSME1, CSN3, EIF4A1,
ZNF771, LYN, PMS2P1, MYLIP, MRPS31, KDM5A, BTK, GMPR2, IL36G, KLK14, N4BP2L1, ANKZF1, CD27, TFEB, MAP2K5, SIDT1, PPCDC, SETBP1, CLMN, IGLL1, GPR65, NFKBIE, HCLS1, IL21R, CXCR5,
SERPINB10, TXLNGY, ALOX5AP, LDLRAD4, INPP5D, TRAF3IP3, CREB5, IGHD, ICAM2, CLEC2D, CD37, RNASE6, KDM5D, JCHAIN, IL2RB, ICOS, PNOC, CD69, REL, CCZ1B, PAX5, FGD2, KLK1, IZUMO4, GGTLC2,
TNFRSF17, FCGR2C, PRKCB, TLR1, LTA, RUBCNL, HCP5, ZNF224, CLDN15, TMEM131L, LOC100507397, SCAPER, BRDT, KRT4, CPSF4, KDM4B, YJU2, IGLV6-57, TLR7, CYP17A1, PABPN1, LIAS, CACNA1E, DLEU1, POLQ,
SMARCC2, HLA-E, CD83, RAPGEF2, IMP3, PSME2, CYTIP, FLJ11710, SP110, POU2F2, PAN2, ARHGEF18, ALOX12, GOLGA6A, OR2B2, ATP5MJ, ZNF778, ELF1, DDX28, DTX4, SLC9A3, VEZT, HCRTR2, RNF19A, PA2G4,
TRDV3, RPE65, CCR9, INSL5, LUC7L2, ANAPC1, POU5F1B, USP16, IFNG, TPP2, EEF1AKMT2, IFIT3, FOCAD, ERCC5, MPHOSPH8, BPTF, SNRNP35, PNN, RUNX3, GPATCH4, GSTZ1, H4C11, TIMM9, FRMPD1, SORL1,
KCNAB3, CS, BCL7B, PRKRIP1, GYPE, DNAJC12, ENTPD2, RALGPS2, DUT, BAZ1A, SLC25A36, RPS14P3, ABCD4, P2RY13, KLHDC8A, ZNF551, SUPT16H, CAB39, KRTAP5-8, GPR20, CNPPD1, PHC3, RBM12B, NUP210, GRM5,
ING3, DCAF1, MIEF1, REXO4, TRA2B, GM2A, GSTT4, PROSER1, EPM2A, HIP1R, INHBC, CLPX, KRT2, MOAP1, MAPKAPK5-AS1, EBI3, CCZ1, CRTAM, CD28, PLAC8, FGR, MAML3, DENND1C, ANP32CP, KDM8,
CXCR4, ARHGAP24, NPAS1, MFNG, TMEM156, ADAM28, MAP4K1, VPREB3, CD22, CD180, MYL1, IL2RG, CR2, ABCG5, H2BC14, VAMP1, FLI1, CIITA, HLA-DPB1, PTAFR, NCF1C, SNORA21, SYK, PPP1R16B, CCDC88C,
FCMR, GVINP1, SLC2A5, FMO4, DUSP2, IGL, FBXO41, TULP1, POMC, RAPGEF1, MLH3, OR7A17, APOL3, CHRM4, P2RX5, EAF2, PYHIN1, PRKX, LRRC41, MTA1, ZBTB1, MARCO, LRRC14, H4C4, XRCC3,
C1QTNF3, HAB1, LY6G6E, FKRP, EIF1AY, ORAI2, ADPGK, ZBTB17, RPS23, LOC79999, RPL10A, ERAP2, KCNIP2, UBE2G1, NFKBIB, CD70, MED6, ADO, ANKMY1, MCCC1, CSH1, SNRPF, CYP2C19, SLC35E3, DRD1,
RPUSD2, COL4A3, DCAF4, FGF21, SCN4A, RPP14, CCDC25, NAA16, ZNF273, NECAB2, TMEM243, TNFSF9, IL18BP, SPRYD7, TNFAIP3, LDHAL6B, MBNL1, KCNH1, FRMPD4, RPL17, SRSF5, MRPL41, STK24, RITA1, RXYLT1,
ITFG2, PIK3C2G, SLC14A2, PTK2B, KRTAP9-9, ARGLU1, ST6GAL1, MMP27, PDCD6, DYM, ACADM, MR1, MRM2, NFX1, SIPA1, PDE6H, PTPN22, PLEKHS1, RDH11, CNOT1, TNNC2, AQP2, HNRNPA1, PPIL2, TARBP2,
PRDM12, NAP1L1, RBM26, CCNK, FOLH1B, JAK1, DDX54, CATSPERB, MTF2, STX11, GBE1, DLD, SUSD6, RABGAP1L, RBM25, ETFA, DUX4L8, KCNE5, MTPAP, FNBP1, ZNF839, BAAT, H2AC4, NPPC, ZNF22,
CCT8L2, CTAGE1, DOCK6, BTN3A1, NUFIP1, KCNMB2, THPO, UBE2J1, MIR600HG, CDK14, BCAS1, SULT1E1, GABRB2, RANGRF, DIO1, PEX6, CDX4, IHH, LOC440792, SMAD5-AS1, EGR2, AVPR2, GUCY2D, HLA-DMB, ASPN,
TAB1, CABP1, DOK3, DLEU2, HLA-DRA, DENND2D, RNASEH2B, HLA-DQA1, RGCC, POU2AF1, MFSD11, VNN2, IRAG2, SIT1, RGS13, GNG7, MTCL2, CD80, GRAP2, HLA-DMA, TRAF1, PRKY, WAS, STAP1, ANP32A-IT1,
ZAP70, RASSF2, TTLL3, IGHM, CD74, NCKAP1L, RBM4, GYPB, TCL1A, VPREB1, CACNG5, MARCHF1, DRC9, BLK, NCF4, CD19, KLRK1, PLEK, LY86, IRF4, IRF8, CD79B, IGLJ3, SLAMF1, SASH3,
ARHGAP15, SND1-IT1, ALOX5, CD72, SPIB, CHRD, MTRF1, IGHV5-78, FCGR1BP, EIF4H, FUT5, BCAS4, CCDC85C, METTL3, GTF2H3, OR1D2, PSD4, HAND2-AS1, GRIN2A, STARD7, EYA3, HRH4, GAK, H2AC15, GTF3A,
IRF1, CSK, KLK3, OPRD1, ITSN2, C5AR2, FOXJ1, RBM12, IGKV1-5, AKAP13, SETD2, LEMD3, RPL7, SRSF11, ALG5, DPP8, ATF5, KRT12, C8G, PLPBP, MAK, TGDS, SLC25A30, PDS5B, TTYH1,
IAPP, BTN3A2, VNN3P, MPPED1, ABI3BP, CBX5, LMTK2, IL5, MYH3, MED13L, MLNR, PEX1, SLC12A1, PSMB8, CYSLTR1, GUCY2F, RNASEH1, R3HDM1, CCL16, GCDH, THTPA, RIT2, TINF2, GSTCD, PAXIP1,
FASTKD1, FMO3, APOBEC3C, TRPV5, SS18L2, PARP16, CYBB, ACIN1, MBL1P, UTP3, FKBP11, TOP2B, RRP7A, SLC49A3, MYCNOS, OR10H2, DGKG, U2AF1, IFNA7, DUSP12, REPIN1, GBX2, LSM6, AAAS, IGSF6,
PLXDC1, GNAT1, QARS, MYC, NEUROD1, BARD1, PTGDR, TUBA8, ITM2A, ATXN7, RNF113A, NSUN5P1, VAX2, FPR2, KLK15, CYFIP2, B3GNT2, RPL5, HMGB1, EHD1, GIMAP4, GPR45, CCDC88A, PPIG, UGT2B17,
GUCA1A, PRG4, MRPL57, IFI30, STK4, MIOS, VHL, HAO1, RPL21, CDC16, IGLL3P, TEDAR, SLC18A1, MTERF1, LOC441601, IFNAR2, UBE2G2, DCUN1D2, TFDP1, DSG3, SSTR5, SRSF7, KIAA0087, IGLV4-60, SMARCD1,
BCL2, VPS53, ANKS1B, SCN2B, RABGGTB, ATP5PO, EDA, CNOT2, ZNF136, CELA3B, KLF13, BRCA2, ITGB7, CIDEB, FKBP5, PHACTR1, HLA-DQB1, EVI2B, NYX, CTSS, TP63, DOCK2, CHI3L2, RASGRP2, H4C2,
ACBD4, GABRP, ZKSCAN3, ABCA12, TFDP3, CD38, RHOH, HLA-DRB1, PTCD2, TNFRSF8, GFI1, CARTPT, MIR9-1HG, FABP6, RIPOR2, CASP1, CRB1, ARID3A, TNFRSF13B, LAPTM5, PVRIG, PTPRC, TRIM66, SP140, LSP1,
NPIPB3, SNHG20, ST7L, CDADC1, GLB1L, KCNJ4, SLC2A11, ADH1B, LRCH4, ITGAL, GRK1, RBP3, C8orf44, ABCC8, RFXAP, RBBP6, RPL36AL, TRIM22, SNHG32, VWA8, PPIEL, GDF3, ST6GALNAC4, HOXB1, DMAC2L,
COL19A1, ARHGAP4, BAG1, USPL1, TRIM13, TOE1, TEX12, ABO, MFN1, RASL12, ALKBH4, PLCH2, NSUN6, CAMLG, AGO4, FMO6P, CDK8, IL10RA, HADH, TRAP1, PNP, PEX3, PIGH, ZNF234, ESRRB,
TDP1, PHF11, OR11A1, URB1, LIMD1, LOC100507630, CYP2A13, TPSD1, SPTBN2, PPM1A, NDUFAF7, N4BP2L2, PPP4R3A, GKN1, RBM12B-AS1, TM4SF20, KIAA1661, USP19, GABRA6, CT62, SLC1A6, TCF3, ARHGDIB, NGDN, CELA2A,
DUOX2, METTL17, EXOG, SERPINA7, AHSA1, SLC2A4, OGN, SCGB1D1, APEX1, CNMD, GNL3, ESR2, PELI1, ACVR2B, CCDC106, SLC6A5, SOX14, TMEM212, NOP16, UPF1, BMP8B, DPPA4, UBXN7, FGF8, NSG2,
LY6H, TPO, PRR4, ATIC, NSUN5, BPESC1, DMC1, TNIP1, GAB1, TGM1, DLX6, CD226, GABRA3, DNASE2B, RAB11FIP3, CABP2, RCC1L, DDX31, ZNF350, CROCCP3, GPR171, WIF1, IL21, RPS26, PRRC2C,
NAT8B, TRAV8-3, SLC4A5, CCDC134, UBE2NL, CUL1, NABP2, FCAR, TAF1D, RPL35A, ZFC3H1, CXXC1, WIPF1, CAND1, ISG20L2, PFKFB4, KRT84, FBXO22, CNTN2, TGFBRAP1, HNRNPM, HNRNPA3P1, TRAPPC10, ZIC3, RNF186,
TMEM260, PSME3IP1, RBFA, NT5M, GATB, PPIF, CA4, GART, CORO1A, TMEM143, NIPSNAP3B, GNL3L, PPBP, TRAPPC6A, ZNF652, MAP3K1, JADE3, ALKBH1, PDCD1, DKK4, C10orf95, LOC1720, SPEF1, TRA2A, CSF3,
CD40, RNGTT, LHX2, THEMIS2, COL9A2, CD52, SLC27A5, BCAS3, PTPN7, GEMIN8, STAG3L1, ANGPTL7, CD3D, LCK, ATP8A1, ELMO1, LIPE, OAS2, GPM6A, CCP110, MINAR1, ARID3B, CCNT1, PCLAF, FAM182B,
PDE6A, CHCHD7, RAPSN, GUSBP3, CFAP69, PIM2, S1PR1, PRG3, TNP1, IGLV3-19, SEPTIN6, TCF4, DEFB126, CCL21, TNNI1, FBXO42, ALDOC, RWDD2B, SDAD1, MIA2, LINC00474, IL10, LTB4R, RUFY3, CHST2,
ATP8B4, ADARB2, PIK3CD, ERG28, VRTN, VWA7, MGAT5, OPRK1, XCR1, PSORS1C2, TNP2, GRIA1, GIMAP6, SLC9A7, FAM216A, NKAPD1, PCYT1B, OPRPN, ZNF609, SPOCK3, AKAP17A, DAPP1, NCOA3, RPS29, ADGB,
RPL23AP53, HAND2, GLRX5, BRAF, PMS2P5, MTHFD1, ARID1A, GALR2, ELAC1, GOLGA8A, KRT35, CPB1, PLA2G1B, PRDM1, TMC7, LAMA1, PMAIP1, PPP2R5C, NUDT7, SRY, USF2, TRIM38, DMXL1, TSR1, OMP,
TOP1, BMP3, POU1F1, MMRN1, WSB1, SCRT1, PROC, DCAF13, SLTM, POM121L2, LOC202181, FXN, VCPKMT, MRM3, RESF1, SEMA3G, ZHX2, ADH1C, ALOX12B, VEGFD, RABEP1, NR2E3, NDUFA5, DKKL1, AANAT,
PICK1, GZMB, KRIT1, NIPA2, ARIH1, FHL5, PKLR, ANKRD36BP2, DDR1-DT, SETD1A, KAT6B, ZNF274, APIP, IFNW1, RRP8, SHANK1, MYOM1, HIGD2A, CUTC, PARP8, ADCY10, IL12B, BTBD7, ZNF614, HUWE1,
TAAR2, COLQ, MAPK4, LARS1, TREH, STAG2, LARP7, TTLL4, FOXP3, DEF6, TUG1, USP49, ANP32B, CACNA1F, SMARCC1, SLC18A3, CCDC28B, LTA4H, GLYAT, HNRNPDL, AFF2, CEACAM21, ZNF282, NOL8, GRAP,
RAPGEF3, FAS, DAZL, LOC220077, ARHGAP17, NAA15, SNRNP25, ERO1B, GPR75, STATH, SUGP2, DSG1, KCNG2, TAF4B, GP2, MAN2B1, SPINT3, ZNF506, CHRNA6, GPATCH8, BMP2K, ACAP1, RPS14, CLUHP3, UBE2E1,
RBM41, SIRT4, RAG1, ZNF254, SLC26A3, MTSS2, PPP2R5E, MILR1, ZNF14, RGS1, LOC155060, PLXNC1, BANK1, FAM120C, SLC7A7, ADA2, GPSM3, PIP5K1B, PRKG2, NUDT6, ZNF586, MDN1, POLR2D, SPO11, AKAP3,
PLEKHA2, NCALD, CNPY2, GABRG2, ATXN1, ATP4B, GMIP, PRX, AMELX, SOX1, KANSL2, NUCLEOLIN, TRIM48, CLSPN, TCP10L, PEX5L, ARIH2, ZFP37, UQCRC2, TEP1, PPIAL4A, SNX5, FAABTP, BRS3, NBEAL2,
TMEM70, IL23A, PTGIR, NFKB1, DUSP22, DBF4, HERC3, MROH9, KIAA0040, PTGER4, MRPS27, SPACA9, PDCD1LG2, SOX30, TIGD6, POLR3K, ZNF430, E2F5, USP3, FOXE3, SPG21, TMC6, POLE3, GABRR2, ZNF696,
UIMC1, ICAM3, GARNL3, FSHB, ACADL, CPT2, TUT4, NOS2, HCG9, ASCL2, FKBP3, SAP18, DEAF1, PCDHA2, CDR1, TNNI3K, RNF126, ZNF587, CNGB1, HNRNPA3, MCCC2, ACSL6, PRPS1L1, KLRD1, CD209,
OPA3, S1PR2, GPR4, TSEN2, ZC2HC1C, NPY5R, SPRR1B, KIF3A, MVD, RABGGTA, CNKSR2, IRF2, URM1, ADCYAP1, ESD, CALY, CLEC5A, NHLH2, TAPT1, SIRPG, MTTP, ODF1, TBX5, SLC25A37, CFAP46,
PFKL, H3C7, ADH7, HEXA-AS1, PLCL2, EZH1, CCDC144A, KCNB2, KIAA0586, DNAJC11, WDR41, EDA2R, ASMT, ACKR1, NACA, ADAM2, OARD1, TNXB, PGK2, ZNF107, KCND2, RPL23AP32, FYN, GYS2, ZNF460,
TIE1, CCAR2, TRHR, CDCA4, NIPAL2, CD244, HLA-DQB2, ACAN, SPIN2A, TYROBP, RUNX1-IT1, ARFGAP2, ART3, TXK, H3C2, SRSF8, MECR, FAM162A, REPS1, ACSM1, LTB4R2, LOC257152, DLX5, MICU2, GRP,
DPH5, LOC729164, ATF7, ZNF3, DGUOK, GSC2, C11orf16, LSAMP, ATP5F1B, SCGB2A1, MS4A2, COCH, POLR2J4, LRRC37A4P, LILRP2, LHX5, CYP4B1, EXOC6B, CACNA1I, UBXN1, RPL23, TNFSF15, AKAP4, OR3A1, SLC29A1,
OLAH, PCID2, DTX3, PSMB10, ZNF695, RAB3GAP1, PPY2P, HDDC2, PSMA3, RFPL1S, RPL37A, ADGRV1, SLC10A2, TWNK, FDFT1, SLC25A42, MYH7B, NELL1, FBXL8, NEB, CCN6, TERT, MMP8, COL4A4, NUP42,
UPB1, MMP28, GABRG3, AGER, TRAC, GPLD1, DDX23, TTBK2, SI, CCDC186, HOXC4, PPFIBP2, KIAA0894, KCNK10, DIDO1, ZNF639, FMO2, IMP4, PTCD3, FAM182A, TAS2R14, ADGRD2, TEKT2, API5, TRIM10,
PLA2R1, CAPN6, CLEC2B, WRAP73, INKA2, KREMEN2, CYP11B1, PRKCD, BTG1, ITGA4, SSTR2, FAM153A, ZNF33B, CDH15, PTPRCAP, DENND4A, TRMT2B, LMO3, C21orf91, AIM2, OR10H3, IKZF1, HECTD4, SLC13A3, ACAD10,
RHCG, MRPS33, IGF1, TASL, RUFY2, CD93, LILRA1, SPATA31F2P, DKFZP434C153, NFE2, CACNA1C, DSPP, INTS14, GPR85, KHDC1L, RBMXL2, GADD45B, RNF31, CES1P1, ST8SIA4, MSL1, TNFRSF4, GATAD1, TARDBP, CORO7,
SLC17A9, EIF4B, KLRB1, PMPCB, PIGP, RARS2, OXCT1, HLA-DRB4, GOLGA8B, DCAF11, ALDH6A1, LRRC37A3, SZT2, TRPC7, DGCR6L, NMRK2, LHX1, IFNA6, KRT24, CEACAM4, HOXB8, LIMD2, RFX3, BPY2, APOBEC3A,
PRMT5, LOC100287387, SLC38A1, SLC25A12, FBXW10B, TRMT9B, ALOX12P2, CCL17, BAZ1B, POT1, RERGL, MYH13, DNAJC2, ZNF44, HLA-DPA1, RBM38, DNAJA3, NSUN5P2, AP1G2, ARHGEF1, RLIG1, HELLS, SLC6A16, RAB8A, EBF2,
TUFM, CCRL2, NTRK1, ASTN1, TPPP3, IFNA17, PDHB, SYN1, IVD, MBD2, NKTR, RPL3, RPH3A, HPCAL4, TMEM209, EXOSC7, PNLIPRP2, TTC38, OR10H1, SUCLA2, HMGCS2, NMI, TARBP1, RBM5, PDHA2,
GRIN2B, TRMU, HTN1, ANAPC5, DLGAP1, MYO3A, TAOK3, CCDC71, EXOSC8, SIGLEC1, KHSRP, ZNF701, TTTY2, ECSIT, PPP1R12A, ZNF671, DARS1, RBM17, TDRD12, YEATS4, BAZ2A, MTDH, MS4A6A, SEMG1, MAPK8IP3,
DOCK5, ZC3H4, SPRR2C, IGSF9B, KCTD17, PPAN, AGAP2, FGF17, VNN1, DPEP3, NUP205, KCNJ6, GOT2, KCNJ10, DIRAS2, CENPC, RBMY2FP, HMG20A, AK4, CAPN10, GNL1, MPHOSPH9, PSPN, PFKM, CLDN5,
TBC1D15, LRIG2, UPF2, CHD8, SGSM2, FPR1, S100G, SEMG2, DYRK2, NGLY1, PAGE4, MTMR7, TUBAL3, FMO1, ANKRD53, CUL4A, ADORA3, PGGHG, PLEKHF2, KPNA3, POU3F1, TASP1, EIF2B1, TDG, RBM15,
PPP6R1, S100A5, BCAT2, PCDHGA8, DBT, KPNB1, LY75, HTR7, PHF24, PRDM2, EDDM3A, GJA9, ARHGAP19, GTPBP1, HCRTR1, PAXBP1, CNTN6, FASLG, CORIN, ADNP2, CRYZL1, SMC3, KIF13A, ADAMTS13, SNX29P2,
NEURL1, ABCF2, KL, APOC3, BCL2L10, USP7, CERS4, TGIF2, LRRC40, SEC14L4, EPCIP, IL36A, OR3A2, MKRN3, SCAI, H3C8, OSGEP, OR1E1, DCK, LOC100287590, ZNF225, AARSD1, LGALS14, GPR37L1, EPB42,
E2F2, ASH1L, MCF2, HAUS5, TRIM26, TTTY14, SLC19A4P, EEF1B2, ARHGAP45, IL3, SERPINB9, ZNF391, ATP2A3, GMFG, RCBTB2, CD7, CES3, RBM34, SULT1B1, CEP83, TNFAIP8, CRYGA, SMIM8, IDH3B, STAG3,
KRI1, HIVEP2, ABCB9, ZNF83, MUC6, PPRC1, DRC11, HRG, MRPS2, VENTXP1, IL7, OR3A3, SLCO1C1, MRPL42, EIF3H, GPALPP1, TIMM50, MAST1, H4C13, NFKBIA, CD84, UGT2B15, NEMF, ALDOAP2, GP6,
EGR3, SLC22A1, NYNRIN, RFX1, UNC13A, NACA4P, NPFFR1, ARMC6, CDKL2, NFATC1, HK3, KCNA10, APBB1IP, KIR2DS4, ZNF544, SAXO6, SOHLH2, CDH8, ZNF292, RASA4, CCL23, GRIK5, ACP3, POLL, GSN-AS1,
SLC7A10, CHMP4A, ZNF394, KRTAP1-1, PTENP1, MDM2, CREM, HNRNPUL1, SYNCRIP, KERA, MMS19, LINC00597, HMGN5, GOLGA4, PLK3, ORC5, ZSCAN12, SETD5, TOMM40, RELB, SMIM14, SNHG3, EXD3, ATAD5, PRORP,
BORA, PLAAT4, KDM4D, CPSF6, SLC30A4, OLFM4, RAD51B, MSMB, SGPP1, HAL, ATP10B, LETM1, EXOSC5, FLJ42627, IL17B, SELE, ACAD8, P2RY1, DUSP26, AFG3L2, PRKAR1B, TRPC5, INS, LTB, CASS4,
DPP6, SPRR1A, CCDC102B, POU6F1, EMCN, MTNAP1, CNGA3, ACVRL1, EFHC2, CCNL1, GINS3, TRDN, HTR1E, SH3GL2, SCARF1, ZNF451, RPS28, RNASE2, KLF1, BRD7P3, CRX, RNF220, H2BC15, TMBIM4, DRD3,
TUBGCP5, PDK1, ASMTL, SCT, SH2B1, ZNF589, IGKV1D-8, SUZ12, TESPA1, EMX1, HOXD3, EDDM3B, ZNF160, IL26, NOP14, SRRM1, SIGLEC8, LIN7A, PTPN2, IFNA5, COX7A1, NSUN7, MYOZ2, CABP5, AQP6,
GRM4, TTF1, LARP4, GTPBP10, AFF1, STS, INTS9, SPAM1, CACNA2D2, CHRNA10, BCL2A1, NBN, FKBP6, CXCL13, SNRPN

Low expression (655):
PPDPF, RRAGA, UBE2A, TOR1B, TRIM44, ITGB1, SCML2, DSTNP2, TNFAIP1, RIC8B, ASB13, ARHGEF28, VPS37C, EMC2, DNAJB1, UAP1, STXBP1, AGK, DMXL2, FHL3, KDSR, PGRMC1, CTSB, CETN2, SCRN1,
DCUN1D4, PLXNA1, INPP5A, SLC2A4RG, ATG7, SELENOW, MINPP1, TUBB2A, TSEN34, MGC2889, ANKMY2, DLG5, SORD, MRFAP1L1, UXS1, GNAQ, SERINC5, OAT, TSC22D1, STAU1, BMAL1, TCEAL4, APP, UPF3B, SLC25A14,
RYK, LMNA, DUSP1, DSTN, RRBP1, CKLF, TEX2, RBFOX2, ITGAV, MAP4K3, LAPTM4A, SIGMAR1, MAFG, GTF2IRD1, ABCC2, LAPTM4B, CORO1B, TAX1BP3, PITRM1, GNE, APLP2, CTTN, TEX30, RAB13, RAB5C,
SNIP1, SEPTIN8, PALLD, THOC1, ACTN1, ATRN, DUSP3, CRY1, ADGRA3, GOLM1, SEPTIN11, LRRC42, PTK2, YIPF6, NFIL3, AGRN, NRBP1, HMCES, HEBP2, GPX4, HLTF, EIF4EBP1, GAS2L1, ZYX, SMAD1,
NDFIP1, SEPTIN10, PFN2, MGST3, DYNC1I2, RALB, REXO2, STK39, NCKAP1, QSOX1, HEYL, AP2S1, ACTL7A, SMARCA1, RNF130, HEBP1, PPIC, TBC1D8, PANX1, NAGK, PDIA5, FTH1, TCF7L2, GNA11, CTSV,
ASAP2, GALNT11, P4HA2, SCARB2, CST3, YES1, CSRP2, TJP1, FTH1P5, RNH1, KDM5B, ADPRH, TPM1, PXN, TOR1AIP1, RCN1, ACO1, LGALS3, TYRO3, OCRL, PSENEN, MPZL1, DIAPH3, AGR2, HSPB1,
SH3BP4, TCFL5, CPD, RND3, WFS1, ASPH, UBE2E3, IGLV2-23, DBN1, LCMT2, TCEAL9, NQO2, VANGL1, CYB5R1, PIGK, GORASP1, GYG1, NCK2, RHEB, CYFIP1, METRN, BTBD3, DAG1, ACVR1, SPRED2,
ADSS2, TIMP1, WDR45B, SMYD2, PJA1, CDC42BPA, FAH, ABHD5, TXN, CEBPD, ECI2, CPA3, PDE8A, GTF3C3, RTL8C, PRSS23, ALDH3A2, SLC4A2, CAPN2, PPP2CB, ALOX15B, NGF, BPNT2, PARP12, MXRA7,
UNC13B, CTNNA1, ALDH7A1, TLE1, DPY19L1, H1-10, ARHGAP5, FAT1, AHNAK, HACL2, PYGL, POMGNT1, UEVLD, CCND1, KCNH4, ASPSCR1, RAC3, PLS3, NDST2, FKBP9, G6PC2, VAMP3, SFT2D2, MST1, CRELD2,
IRGC, CTBP2, RXRA, PTTG1IP, FLNA, TNFRSF21, PDLIM7, GALNT14, SV2B, TOM1L1, PIMREG, KDELR2, MAGEA10, PHYH, NQO1, SOCS7, FOXJ2, ARMCX6, FBXO28, CAP2, GNG12, NGB, RNF11, NPC1, FBXW11,
RAB23, PRPH2, EXT1, TUBB6, JUND, AGAP1, CHP2, G6PD, SYT2, CNIH4, GNPDA1, NBR1, RAI14, CEBPB, BEX3, AVPR1B, KDELR3, LPP, AFF4, NDUFS4, EXT2, SPATS2L, KIAA0753, BLVRB, TMED2,
S100A10, HACD1, FBXO3, PLOD3, RUSC2, GLRX2, WSB2, STOM, GSS, TCTN2, GPC1, GPHN, OPTN, PRKAR2A, TMEM106B, ZFAND5, AMOTL2, LAMP2, MYL12B, SCML1, SERPINH1, H3C6, AP2B1, LGALS3BP, MET,
PTPN21, CST5, FAM50A, NR2F2, AIDA, GMPR, FNBP1L, GPAA1, SLC25A24, SLC35D2, RUSC1, PPFIA1, LINC00574, FRS2, RTN4, PTPRK, BLVRA, SRGAP2, CAMSAP2, GOLPH3, PLPP1, ACADVL, NPAP1, DPM3, CERS6,
RAB22A, PHC2, DESI2, APMAP, TGIF1, RPN1, PLEKHA5, NPTN, HSD11B2, RBPJL, PGM3, GPX5, TPMT, FAM163A, GRHL2, MEA1, ELK3, SLC13A4, ZCCHC24, BTD, EMC7, NEDD4, AIF1, GNAI3, RHOC,
PRAF2, EGR1, PHLDA2, KCNK13, PIAS4, CASKIN2, PIR, SOCS6, FFAR2, ANXA5, SNX7, MORF4L2, LAMB1, SLC10A3, CANT1, FHL2, BCAR3, CCT6B, TSPAN4, TNS3, ADAM9, PCDHB6, EFNA4, C22orf46P, TPD52L2,
SH3GL1, ADGRG3, ARR3, TSPAN6, PLAC1, TBC1D2B, CD151, ITGA6, PINK1, TMEM184B, ITGA3, PHF1, TNFRSF1A, CD63, COPS7A, SDC4, SPTA1, MBOAT7, FNDC3B, TWF1, TTPAL, TRIM37, CD44, PELO, CRTAP,
PLOD2, PLVAP, ZBTB7B, IDH1, FTCD, CCL22, STK3, ARHGEF17, SLC47A1, FERMT2, NME4, REC8, RBMS1, KLF3, FAM13A, TOM1L2, SLC19A2, CLIP1, STEAP3, SERPINB6, HPCAL1, IFT38, TCAF1, CHAC1, GDI1,
TBC1D9, CALU, ARHGEF10, NTSR2, EPS8, AKAP12, CAPRIN2, GULP1, ENAH, RHOB, PMP22, BCAP31, GFRA2, SOX4, B4GALNT1, TMED9, SOCS5, JUN, CTSL, YAP1, MYO1B, VPS26A, FARP1, SERPINA6, ZCCHC14,
LGALS8, PXDC1, CDC42BPB, TMED7, PCDHA5, OSBPL1A, PDGFA, MYO10, BAMBI, CHGA, CD9, TMEM185B, BSG, ITGB5, TSNAXIP1, NR1H3, KIFBP, YWHAH-AS1, CYB561, IFT81, CA5A, SOWAHC, PPP1R12B, GLUL, CHMP5,
RAB14, SVIL, GOLT1B, TOM1, CBX1, ANXA2P2, CXCR1, TCF7L1, C1GALT1C1, CNN3, CISH, ID1, YWHAQ, GRID2, GRM2, WDFY3, DNAJC7, PPP1R11, TUBB3, CDC42EP1, DPY19L4, FOSB, UBQLN2, GLB1, TBX19,
DENND2B, FOSL1, GNAI1, KANK1, ST6GALNAC2, TSPO, STEAP1, TBC1D9B, OR1G1, DHX32, ACP2, NEU3, RGS17, EPAS1, CST7, C11orf24, NETO2, LAMB2, PCYOX1, ANXA2, HDGFL3, STAM, ALCAM, F2R, S100A11,
ZMAT4, KIF1B, SEMA4C, SPTLC1, ENO2, VIM, MCL1, SFXN3, CSF1R, TVP23B, ZNHIT2, LIN7B, NTNG1, TBC1D16, VPS45, CYB5A, RCN2, RAB11FIP5, CD101, LMAN2, TRAPPC3, EMC3, FAM171A1, NHLH1, NME3,
AGFG2, ITIH2, PRKCA, COQ10B, BAG3, MALL, TFE3, GPR12, TMEM43, CTSW, SURF1, IKBKG, CPT1A, CLPTM1, PARVA, VEZF1, LRP3, PIGR, IGF2BP2, LRPAP1, ACP6, CTDSPL, KRT75, NOTCH3, MPDZ,
PARD3, SPR, MYO15B, KIF3B, SH2D3C, TPBG, CSNK1A1, ALDOA, FZD7, OVGP1, CTSA, IL17RB, ATP6V1E1, GCLM, APOC2, GMPPA, NCK1, ITIH1, ZNF552, RHPN1-AS1, CCR2, CDC14B, SNTB2, NDRG1, SUOX,
ARFGAP3, ERF, MYO6, HEXB, TM2D3, PAM, SNX3, ATP9A, AK1, UBC, MTCL1, PPFIA3, SIX2, ARL4A, RAMP2, SMCO4, CAPG, LACTB2, YIF1B, MRTFB, LOC100131532, ADRA1B, ANG, OBSL1, PRLH,
TREM2, NFE2L2, HHIPL2, TCF12, ARMCX3, SGCB, SLC9D1, RPP40, PDLIM5, CAV3, IMPA2, B3GNT1, CDC42EP4, KLHL22, CD59, SAR1B, CREB3, SAA4, NXPH3, ACTG1, KLF15, CYP26A1, OGDHL, RPL13P5, ERLIN1,
PC, RAP2B, NDEL1, KBTBD2, NME7
